Set: PMC9335189-pnas.2201967119.sd02.xlsx-Top 50 Down-Regulated genes-Top 50 Down-Regulated Genes
Species: Homo sapiens
Database: Enrichr library Rummagene signatures
Study: PMC9335189
Set type: gene sets mined from supplementary tables of open-access papers
Resource: https://rummagene.com/

Labelled down (41):
- SNRPE (small nuclear ribonucleoprotein polypeptide E)
- RPS4X (ribosomal protein S4 X-linked)
- SNRPD1 (small nuclear ribonucleoprotein D1 polypeptide)
- UQCRB (ubiquinol-cytochrome c reductase binding protein)
- APP (amyloid beta precursor protein)
- TOMM7 (translocase of outer mitochondrial membrane 7)
- RPL26L1 (ribosomal protein L26 like 1)
- CCDC7 (coiled-coil domain containing 7)
- COX7B (cytochrome c oxidase subunit 7B)
- NDUFB1 (NADH:ubiquinone oxidoreductase subunit B1)
- RPL34 (ribosomal protein L34)
- RPS24 (ribosomal protein S24)
- ATP5MK (ATP synthase membrane subunit k)
- SNRPGP15 (small nuclear ribonucleoprotein polypeptide G pseudogene 15)
- SNRPG (small nuclear ribonucleoprotein polypeptide G)
- RPL26 (ribosomal protein L26)
- COX7C (cytochrome c oxidase subunit 7C)
- COMMD6 (COMM domain containing 6)
- RSL24D1 (ribosomal L24 domain containing 1)
- G0S2 (G0/G1 switch 2)
- PET100 (PET100 cytochrome c oxidase chaperone)
- COMMD8 (COMM domain containing 8)
- FKBP3 (FKBP prolyl isomerase 3)
- FBXO25 (F-box protein 25)
- SPON2 (spondin 2)
- NDUFA1 (NADH:ubiquinone oxidoreductase subunit A1)
- LSM3 (LSM3 homolog, U6 small nuclear RNA and mRNA degradation associated)
- DBI (diazepam binding inhibitor, acyl-CoA binding protein)
- SANBR (SANT and BTB domain regulator of CSR)
- NDUFA5 (NADH:ubiquinone oxidoreductase subunit A5)
- RPS7 (ribosomal protein S7)
- CSTA (cystatin A)
- TBCA (tubulin folding cofactor A)
- PFDN5 (prefoldin subunit 5)
- HMGB2 (high mobility group box 2)
- MAGOH (mago homolog, exon junction complex subunit)
- RPL31 (ribosomal protein L31)
- NDUFB3 (NADH:ubiquinone oxidoreductase subunit B3)
- CMC1 (C-X9-C motif containing 1)
- ST6GAL2 (ST6 beta-galactoside alpha-2,6-sialyltransferase 2)
- RPL22L1 (ribosomal protein L22 like 1)
